Marinesco-Sjogren syndrome
Homo sapiens, Enrichr library Rare Diseases AutoRIF ARCHS4 Predictions

Set type: genes associated with a disease
Resource: https://amp.pharm.mssm.edu/geneshot/

Genes (200):
DOT1L, SIRPA, MYO9B, HIRA, SKI, SIN3B, PI4KA, DPP7, PRRC2B, KLF16, GAS7, RAB35, HTT, NPTX1, CTSZ, ANKRD52, STRN4, CLSTN3, SPTBN4, KDM5C, POLR2A, ARHGEF11, ZC3H7B, TOM1, NACC2,
CAMTA2, PKD1P1, GIT1, NEURL4, AKT1S1, MAN2B1, ARHGEF2, TMEM63B, LONP1, GRN, ASPNAT, RANGAP1, CALM3, CENPB, SEPTIN9, AP1B1, NUMA1, PCNX3, TOLLIP, PDXK, NAGLU, NCOR2, MGAT1, CHMP4B, OGFR,
PC, TRRAP, UPF1, RTEL1, PKD1, SRRM2, SART1, ERF, DHX37, GRINA, INF2, ALDOC, WASHC2A, NCDN, UBR4, PPP6R2, AGAP3, RALGDS, CMTR1, ARFGAP1, PNPLA6, RAPGEF1, MADD, WBP2, MOGS,
CLCN7, ARF3, PSAP, TNK2, ABHD12, FAIM2, TAOK2, RP11-958N24.1, TBC1D9B, RPTOR, BCL2L2, DGKZ, ATN1, DNM2, PRPF8, SPTAN1, DNAJB2, LAMP1, FBXO41, DLG4, SUPT6H, SBNO2, PHRF1, SLC4A2, MAN2C1,
TRAPPC10, IGSF8, PRR12, SNRNP70, ABCC1, SLC38A10, HCFC1, CAMKK2, WDR81, LRP1, GAK, NCS1, MINK1, GLUD1, CLUH, USF2, PPARD, AP3D1, SUPT5H, ITPK1, DCTN1, PTPA, EIF4G1, PRRC2A, HCN2,
CIC, GCN1, PLEKHM2, FBXL19, PIP5K1C, ITPR1, LENG8, PTPN23, ZNF865, TFE3, NUCB1, SYMPK, SCAF1, SRCAP, YWHAH, HUWE1, KCNC1, SEC16A, ABCA2, CCAR2, ANAPC2, ALDH4A1, SMG5, CNOT3, KLC2,
LYNX1, CEP170B, U2AF2, PPP1R9B, NACC1, BLTP2, TEF, USP19, NOP9, ZMIZ2, CLASRP, ACAP3, DNAJC5, VAC14, SBF1, TMEM259, PPP3R1, ABR, INPPL1, INTS1, GABBR1, CHERP, MAPK8IP3, CDC42BPB, ILRUN,
ZSWIM8, ATXN2L, ACIN1, SREBF2, GAA, MTSS2, PPP1R12C, RUSF1, REXO1, TPCN1, ATXN7L3, PPP6R1, ATP2B2, GABRA1, XAB2, ARHGEF10L, BTBD2, AGPAT3, MPRIP, CLPTM1, DAGLA, SDF4, ZDHHC5, NPLOC4, CARM1
